decreased cell population growth on ammonia nitrogen source
Schizosaccharomyces pombe, PomBase single-locus phenotype annotations

A vegetative cell population phenotype in which cell growth is decreased relative to normal in a medium containing ammonia as the nitrogen source.

Identifier: FYPO:0000249
Synonyms: decreased vegetative cell growth on ammonia nitrogen source; reduced cell growth on ammonia nitrogen source
Parent terms: is a decreased vegetative cell population growth

Genes whose perturbation gives this phenotype (15):
- coq8 (protein kinase COQ8): coq8delta (deletion, cell growth assay) PMID:27005325
- fil1 (zf-GATA type transcription factor): fil1delta (deletion, cell growth assay) PMID:29432178; fil1delta (deletion, cell growth assay) PMID:26152587
- gcs1 (glutamate-cysteine ligase Gcs1): gcs1delta (deletion, cell growth assay) PMID:27005325
- gdh1 (NADP-specific glutamate dehydrogenase Gdh1): gdh1delta (deletion, cell growth assay) PMID:28982178
- glt1 (glutamate synthase Glt1): glu4- (unknown, Not assayed or wild type, cell growth assay) PMID:7903653
- gsa1 (glutathione synthetase large and small subunit Gsa1): gsa1delta (deletion, cell growth assay) PMID:27005325
- hmt2 (sulfide-quinone oxidoreductase): hmt2delta (deletion, cell growth assay) PMID:27005325
- idh1 (isocitrate dehydrogenase (NAD(+)) Idh1): glu3- (unknown, Not assayed or wild type, cell growth assay) PMID:7903653
- idh2 (isocitrate dehydrogenase (NAD(+)) Idh2): glu2- (unknown, Not assayed or wild type, cell growth assay) PMID:7903653
- maa1 (aspartate aminotransferase Maa1): glu1-NS176 (partial_amino_acid_deletion, Not assayed or wild type, cell growth assay) PMID:39502420
- sod1 (superoxide dismutase Sod1): sod1delta (deletion, cell growth assay) PMID:27005325
- SPOM_SPNCRNA.1425 (ncRNA): SPNCRNA.1425+ (wild_type, Overexpression, cell growth assay) PMID:34984977
- stm1 (G-protein-coupled receptor Stm1): stm1+ (wild_type, Overexpression, cell growth assay) PMID:11461899
- trx1 (thioredoxin Trx1): trx1delta (deletion, cell growth assay) PMID:27005325
- trx2 (thioredoxin Trx2): trx2delta (deletion, cell growth assay) PMID:27005325
